Gene set: retinal cone cell degeneration
Species: Mus musculus (genes given as human orthologs)
Database: Harmonizome dataset MPO Gene-Phenotype Associations
Description: a retrogressive impairment of function or destruction of one of the photoreceptor cell types in the retina, in which the photopigment is in invaginations of the cell membrane of the outer segment (Mammalian Phenotype Ontology, MP_0008444)
Link: http://www.informatics.jax.org/searches/Phat.cgi?id=MP:0008444
Set type: phenotype
Association: gene-phenotype associations from phenotyping studies of knockout mice
Measurement: association by various assays depending on phenotype

Genes (15):
- RPGR (retinitis pigmentosa GTPase regulator)
- PDE6C (phosphodiesterase 6C)
- USH2A (usherin)
- PEX1 (peroxisomal biogenesis factor 1)
- RPE65 (retinoid isomerohydrolase RPE65)
- C1QTNF5 (C1q and TNF related 5)
- ELOVL4 (ELOVL fatty acid elongase 4)
- LPCAT1 (lysophosphatidylcholine acyltransferase 1)
- CACNA1F (calcium voltage-gated channel subunit alpha1 F)
- CEP290 (centrosomal protein 290)
- CCDC66 (coiled-coil domain containing 66)
- CNGB3 (cyclic nucleotide gated channel subunit beta 3)
- LRAT (lecithin retinol acyltransferase)
- RP1 (RP1 axonemal microtubule associated)
- GUCY2D (guanylate cyclase 2D, retinal)
